ichthyosiform erythroderma, corneal involvement, and hearing loss
Homo sapiens, GenCC gene-disease validity submissions

Identifier: MONDO:0009440

Genes (1):
- AP1B1 (adaptor related protein complex 1 subunit beta 1): moderate (autosomal recessive, Ambry Genetics); definitive (autosomal recessive, ClinGen) PMID:23593334 PMID:31630788; moderate (autosomal recessive, G2P) PMID:31630788 PMID:31630791; strong (autosomal recessive, PanelApp Australia) PMID:31630788 PMID:31630791
